# epiboly involved in gastrulation with mouth forming second

Organism: Rattus norvegicus
Source: Gene Ontology annotations
Aspect: biological process
Evidence codes: ISO sequence orthology

The expansion of one cell sheet over other cells involved in deuterostomic gastrulation.

Genes annotated directly (1):
- Megf8 (multiple EGF-like-domains 8): involved in, ISO

Identifier: GO:0055113
Parent terms: is a embryonic morphogenesis; is a epiboly; part of gastrulation with mouth forming second
